Regulon: AT1G72010 binding targets
Species: Arabidopsis thaliana
Database: Plant Cistrome DAP-seq (O'Malley et al. 2016)
Family: TCP
Product: TCP family transcription factor
GEO sample: GSM1925644
Assay: DAP-seq on PCR-amplified, unmethylated leaf genomic DNA
Peaks: 2336
Target rule: peak summit from 1,000 bp upstream to 200 bp downstream of the gene start

Genes with a peak near their start (885):
AT2G41780, AT5G05480, CCoAOMT1, AT5G13310, AT1G14990, IAA11, PIL2, ABCB21, AT3G16820, BT5, AT1G05550, RPK1, SFC, RBP47B, PYE, ABCG11, AT1G33420, AT1G14430, TMM, AT5G07675, AT4G32960, TIP2;2, AT3G13680, AT2G08986, AT2G42150,
AT5G63040, GATA11, AT4G01895, CRLK1, AT4G35730, HD1, AFH1, RSH2, TBL10, AT4G26770, AT4G10010, AT2G21520, SPL1, BAG7, AT4G17670, AT2G32560, TIC, AT5G58610, HSFA3, NTF2A, AT5G59616, FLA12, AT1G75570, BZR1, FIB2,
PHR1, BRU6, AT4G34790, AT4G01130, AT1G23890, TMN1, EXPB1, AT2G44830, AT5G39010, PERK5, AT5G63180, AT1G56220, bZIP48, AT1G61640, AT4G12210, BPEp, AT5G16250, AT4G36052, AT1G27050, AT4G14200, AT1G72175, PAP1, AT3G57370, PUB45, YLMG1-1,
AT4G17560, AT3G15200, TCP11, AT5G64790, CYP705A32, AT1G42440, RBP47A, AT3G13510, AT5G56260, AT5G14790, AT1G68650, CHLM, RTFL15, TIL, AT2G42100, IQD1, AT3G58730, RFL1, ACYB-2, AT-HSFA7B, Iqd4, AT5G21020, AT1G01270, AT5G49120, AT4G09890,
AT3G01880, AT1G73490, IAA9, AT3G14410, AT1G05136, CRF6, AT5G40860, AT2G35612, GT2, AT3G06142, AT1G77040, TIP1;3, AT3G62060, AT3G20640, AT5G65920, AT2G15640, AT1G30795, AT1G79470, AT1G06002, AT2G36370, ATAF1, AT3G55573, AT4G08035, AT5G48550, DI21,
AT5G03640, AT5G54940, AT5G24610, AT2G30000, AT59, AT3G25795, AT1G75717, AT5G35405, NAC004, AT1G76770, MT2B, AT2G01021, LGO, ATG2, AT3G50910, EDR1, AT3G51140, AT5G20181, AT5G65130, OASA2, STY17, AT5G24810, COR314-TM2, AT3G57060, AT1G60095,
A/N-InvB, AT5G54865, AT5G20080, AT1G03515, AT1G09220, EPC1, AT5G47435, SYN1, AT3G54000, CAS1, BZIP34, ARF19, AT5G47430, AT3G50650, OFP1, AT3G32940, AT5G01990, PUP10, AT5G66480, AT4G02800, AT4G04957, HA2, AT3G18640, NIA1, GBF3,
AT4G16510, AT4G16500, GRF9, SUR1, AT1G75560, AT4G35335, AT4G37440, AT1G20870, APX1, AT3G31051, AT3G63020, AT2G23650, AT1G41920, AT5G19940, RNS2, RSZ21, AT4G35880, TRM9, AT4G04190, CLE45, FBH3, AT1G76460, PCME, XLG1, AT1G63340,
AT1G10280, AT5G57885, BON2, AT2G23985, SYN4, AT5G61590, AT2G39950, AT4G23635, AT3G10415, AT1G53030, FEI2, ACR8, AT1G05780, AT3G12150, AT2G41231, AT3G56370, ERS1, PSBTN, AT4G21740, AT1G80831, GTE2, AT5G44050, AT3G15585, AT5G59020, AOC3,
CYP71B23, RLP39, BGAL1, ERF2, NET3A, DAN1, DDF1, AT2G46890, AT4G17453, AT3G28193, VEL1, AT1G03010, IAA10, EXO70A2, CESA5, STOP1, MYBL2, AT3G01400, SCPL49, SLK1, AT5G35730, AT1G71210, AT5G55180, UMAMIT10, SLAH2,
RTFL17, AT1G66290, AT5G07970, UKL3, AT1G67390, AT1G15810, BGAL10, EDA2, AT4G38140, ADF7, AT5G09620, AT1G70750, FBR12, SIG4, EXL3, AT2G46735, AT4G24170, AT1G33910, AT5G05910, MIR166a, AHL22, XIH, AT1G20070, CCA1, AT2G25520,
MEF18, AT2G15555, ASE2, AT5G47190, AT5G21940, AT3G51870, AT1G75060, AT2G43340, AT2G20830, GLY3, AT2G16586, AT3G56390, AT5G24155, AT4G32030, RLP38, RLP28, NSP2, MYB56, AT5G15948, DEG2, ABI2, AT2G15500, AT1G64140, AT2G36350, APG8H,
RUS2, AT4G24025, UBP15, SHY2, ATMS1, AT2G46000, AT5G66770, AT2G41250, AT5G17270, AT5G12220, AT5G18590, AT3G53950, GBF2, AT4G26860, LBD4, AT5G56240, AT3G44380, AT3G55570, AT1G65870, AT4G07380, AT1G50630, GGT1, AT5G15950, AT4G01460, BIM2,
AT4G36820, PHO1;H1, RPN1A, AT5G65470, AT1G55210, AT4G25580, CIP1, SNRK2.4, AT5G59540, AT5G49138, CYCA1;2, GID1B, AT5G38300, EXO70H4, AT3G03828, RCI3, AT3G07425, AT4G40011, CPK22, AT5G22590, AT1G42120, PRB1, NET2B, AT4G39110, FLA9,
AT5G52330, AT1G04990, GH9B18, AT2G32200, AT2G29670, AT4G39420, AT5G54860, CKX5, ASY1, AT3G26511, NHL12, GATA7, DCP2, AT3G53470, AT1G02660, AT5G56460, AT1G19485, PAO1, GOX2, AT5G23330, UGT71C3, DGK3, AGP22, emb2734, AT3G45093,
KUP3, ZIF1, ATRER1C1, AT3G57880, AT3G46540, AT2G47360, AT5G65820, UBC25, AT4G35720, AT3G66652, CSY3, AT1G78882, BBX16, AAH, AT1G05650, BES1, AT1G60890, AT3G20300, AT1G52390, RBL14, PIP3, ARI11, AGO9, CBSX4, NG1,
AT4G34300, AT3G04000, iqd2, AT5G10340, ERS2, AT4G36520, SCE1, MYB17, SR45a, AT2G46580, RBR1, AT2G43370, NUDT16, sks3, PUB9, HB-1, ACS2, SERK4, WIP3, SNRK2.10, AT1G05770, AT2G06541, AT4G39360, AT5G41940, TFIIB,
AT3G04850, cICDH, AT3G05080, MKP2, SGR9, DYL1, Hsp70-2, AT5G40700, CESA6, LCBK2, PEX6, AT2G43120, AT4G34750, GAMMA-ADAPTIN 1, AT1G62301, AT3G48900, KIPK, FHL, AT5G57000, AT4G35320, AT3G18770, SAP18, UP6, ASL9, AT3G45040,
RDUF1, AT5G24820, AT5G43175, AT5G56790, BRG2, AT4G16750, NEF1, ESE3, AT5G59613, MYA1, AT1G77280, RPK2, AT4G01328, AT1G04150, MDAR4, CNGC18, AT5G40050, ZCF37, AT5G57410, LAC16, AT5G62570, WRKY32, MRLK, AT3G61826, ACP4,
AT4G27810, AT3G01472, AT4G39630, RHA2B, RGF6, AT3G09140, AT3G12290, MAP65-2, AT4G31615, TPPI, VMA10, AT1G04645, CIPK9, AT5G21280, ERF14, AT3G63210, AT1G05860, AT3G54804, AT1G78890, AT1G64142, SNRK2.7, RSL4, AT5G19930, AT1G30690, TUA5,
AT3G50651, BBX9, AT5G37570, GTE7, AT5G23700, LBD41, AT1G16740, AT1G33810, NEK4, AT4G35750, Fes1B, AT5G25340, HY5, AT1G63640, CHR42, WRKY39, IAA13, AT1G07885, HSFB2A, AT4G07524, AT4G10940, AT4G31441, RABA4C, AT4G28310, AT5G45210,
AXL, AT3G45050, AT5G27920, AT1G78880, EDS16, AT3G06470, AT5G06980, AT5G01030, AT3G50340, AT3G17020, AT1G79030, AT3G27400, iPGAM1, AT5G43410, CRN, GGH1, AT1G43680, COL4, AT4G34975, AT3G62220, AT4G22410, ATSIK, AT4G16155, AT1G35220, AT3G27210,
AT2G45590, NAGS2, AT1G55805, STO, AT1G25520, BEH1, CMPG2, ARK2, POM1, ECT10, NUP1, AT5G02340, AT2G13720, AT3G57810, VLN1, AT1G04445, AT2G30060, ERD14, AT5G18140, VHP2;2, PHT4;5, AT1G74360, AT5G39020, AT2G25260, AT3G12835,
WRKY31, AT3G29791, AT3G01085, BPS2, CNGC6, AT1G71110, AT1G04480, AT5G43185, VND7, AT1G73110, AT4G36245, AT4G30830, PAD1, UBQ10, TRM15, AT5G40060, AT1G80130, AT1G01240, AT3G63240, CDT1B, iqd32, AT1G02670, AT5G03310, SUVH7, AT1G79570,
PnsB1, ADF6, BETA-VPE, AT5G17110, GBSS1, RPS15, AT2G29500, SBH2, WRKY64, MYB118, AT1G06170, BRM, AT4G29310, AT2G35880, AT4G38660, AT1G61100, AT4G11550, AT3G50751, PERK15, AT1G13830, MAP1A, AT2G31210, U49.1, HY2, CESA2,
AT5G56220, AT5G57580, AT5G44040, EXO70A1, MBD4, AT1G12490, COL9, AT4G01330, AT2G41480, HSFC1, WRKY21, AT3G24840, AT5G01215, AT1G06330, G3Pp4, PLDALPHA1, ALN, AT3G56330, AT1G15970, AT2G21380, AT4G35725, WDL1, AT3G15220, AT3G13880, SPD1,
CXIP2, CSLD5, AT1G20880, TY1, MYB120, BBX28, PFC1, AT5G11230, ABCE1, AT1G13840, Tic62, MGP3, AT5G54130, RAD9, AT5G61240, AT5G07940, SULTR3;2, AT3G26890, ACD2, AT4G16580, RAV1, ZAP1, AT1G13530, ATLP-1, ADC2,
AT2G11405, AT2G46380, CES, CRR7, APC6, GLTP1, GUT2, AT2G01020, AT4G00975, GLR5, AT4G20930, SBE2.2, AT5G48740, RAB1A, AT2G47370, AT1G06070, FLA17, AT5G13560, AT1G62290, ARP4, AT3G08762, AT3G13650, AT5G51110, AT2G33360, APE2,
AT4G24290, SK2, ATHM3, AT4G39530, BXL2, CBF4, BGLU11, MIPS1, AT3G63270, RRP41, BEH4, AT1G74940, AT5G20430, RBL, AT1G70190, AT5G47635, HTA9, AT1G75580, AT1G31319, YUC8, AT5G67455, NAC044, SPL8, AT3G06070, AT1G79720,
AT2G41770, AT3G13800, AT2G31560, AT1G22065, AT2G21188, emb2458, AT5G14230, BGAL12, AT2G20835, AT5G57887, AT1G07700, AT3G21140, AT3G55735, AT2G01023, ELF9, INT4, AT3G57062, AT4G35940, AT4G17350, EBS1, PIPK11, AT5G61997, AT1G15730, AT2G44660, MEE50,
AT5G02580, TPPH, MLP168, AT2G02660, PnsL4, AT1G27290, AT4G05095, AT1G07970, AT1G01320, AT5G33421, AT1G16790, GolS2, XK-1, AT1G75070, TIR1, CLE25, AT1G15800, KT1, LAF3, AT5G01760, NAC066, AT4G30940, AT5G06970, BIO2, AT5G58110,
AT4G19470, AT5G14690, AT3G49230, BT2, AT3G44704, GLCAK, AT3G09870, WRKY11, AT3G56250, AT5G41675, LAS, AT5G41680, AT1G60340, AT1G70185, AT5G66053, NAC019, LBD18, AT5G66290, AT5G55440, ZFN2, AT1G05410, ACR9, RHD3, NRAMP1, AT4G25070,
EM1, AT1G12230, WRKY47, AT3G41979, BZIP61, AT5G40855, AT3G56320, AT3G46430, AT5G48220, AT1G20875, AT5G19100, CAT8, AT1G69000, AT2G23020, HLL, AT1G09421, AT1G78760, NIMIN-3, ATPXG2, AT1G78230, AT4G28240, SHV3, NPSN11, ABCB23, NAS2,
DMS11, NF-YB2, TBL45, AT1G24160, AT2G33280, AT3G12545, NAC3, AT5G55840, FMO GS-OX1, GolS3, AT5G64780, AT4G26555, AT5G67620, AT1G15740, AT3G54270, AT5G41670, SPIK, AT1G72240, AILP1, AT3G63290, AT1G07520, DAF1, AT3G12590, HEME1, CER1,
AT2G29510, TCP9, AT2G47380, HAM4, cpHsc70-1, PPa5, AT2G38500, AT1G11940, AT1G20890, CIA2, AT3G07190, AT4G30780, AT5G17350, AT5G05050, AT3G20015, SRG3, AT1G29670, MAP65-1, AT3G57680, AT1G23724, AT1G12990, AT2G43560, FBS4, AT5G59360, COR47,
AT1G01453, BON1, MIR156h, AT2G37980, WRKY13, AT1G43624, AT4G24030, AT1G07870, SPL12, AT2G05760
